PD224613
Homo sapiens, Probes & Drugs

Targets (5):
- PPO1: biochemical pActivity 6.9
- PPO2: biochemical pActivity 6.9
- PPO3: biochemical pActivity 6.9
- PPO4: biochemical pActivity 6.9
- PSMB8 (proteasome 20S subunit beta 8): covalent
